# symbiont-mediated killing of host cell

Organism: Escherichia coli K-12
Source: Gene Ontology annotations
Aspect: biological process
Evidence codes: IEA electronic annotation

A process mediated by a symbiont that results in the death of a cell in the host organism. The host is defined as the larger of the organisms involved in a symbiotic interaction.

Genes annotated directly (2):
- essQ (putative prophage lysis protein EssQ): involved in, IEA
- essD (putative phage lysis protein): involved in, IEA

Further genes annotated to more specific terms (5):
- rrrD (lysozyme)
- rzoD (putative prophage lysis lipoprotein RzoD)
- rzoR (putative prophage outer membrane lipoprotein RzoR)
- rzpD (putative prophage endopeptidase RzpD)
- ydfD (lysis protein)

Identifier: GO:0001907
Synonyms: killing by symbiont of host cells
Parent terms: is a killing of cells of another organism; is a biological process involved in interaction with host
Child terms with annotated genes: symbiont-mediated cytolysis of host cell (6)
